# positive regulation of CD8-positive, alpha-beta T cell extravasation

Organism: Rattus norvegicus
Source: Gene Ontology annotations
Aspect: biological process
Evidence codes: ISO sequence orthology; ISS sequence or structural similarity

Any process that activates or increases the frequency, rate or extent of CD8-positive, alpha-beta T cell extravasation.

Genes annotated directly (1):
- Ccr2 (C-C motif chemokine receptor 2): involved in, ISS; ISO

Further genes annotated to more specific terms (1):
- Fadd (Fas associated via death domain)

Identifier: GO:2000451
Parent terms: is a positive regulation of T cell extravasation; is a regulation of CD8-positive, alpha-beta T cell extravasation
Regulates: positively regulates CD8-positive, alpha-beta T cell extravasation
Child terms with annotated genes: positive regulation of CD8-positive, alpha-beta cytotoxic T cell extravasation (1)
